Gene list: Bladder-vein endothelial cell
Species: Homo sapiens
Database: Harmonizome dataset Tabula Sapiens Gene-Cell Associations
Description: vein endothelial cell from bladder associated with CL_0002543 (Tabula Sapiens)
Set type: cell type
Association: gene-cell type associations by differential expression of gene across cell types
Measurement: gene expression by RNA-seq

Genes (100):
CYTL1, ACKR1, RASA4, RND1, ECSCR, THSD7A, JAM2, MMRN1, ZNF385D, APOLD1, PDLIM1, ADM5, CPLX1, CLDN5, TSPAN7, PLVAP, ELOVL7, LRRC32, CNKSR3, SCARF1, PECAM1, RAMP3, TMEM255B, ICAM1, EVA1C,
EMCN, C2CD4B, MCTP1, RHOJ, RUNDC3B, SLCO2A1, RAB3C, NPDC1, LDB2, HAPLN3, BCR, TACR1, ENG, PREX2, RPGR, SEMA6B, IPO11, SPRY1, PLEKHG1, CYYR1, RCAN1, HYAL2, GNA14, GNG11, IFI27,
CD93, ERG, CLEC1A, VAMP5, CMIP, KIF19, NRN1, ADAMTS9, FAM167B, RALGAPA2, AFAP1, DOC2B, SSH1, SYT15, MAPK11, PDE7B, EPHB4, TNFRSF10D, ICAM2, TIE1, KLHL3, RELL1, SHE, LRRC70, ROBO4,
CLIC2, SOCS3, ADCY4, TNFAIP1, OLFM1, UGCG, BAALC, RYR3, PCDH17, CCDC3, CALCRL, PIK3C2A, ANGPT2, SWAP70, MYRIP, TMEM88, SOCS2, SOX7, EPAS1, ETS2, ESAM, LRRC1, S1PR1, ADGRL4, EXOC3L2
